Organism: Mus musculus
Source: Gene Ontology annotations
Aspect: biological process
Evidence codes: IBA biological aspect of ancestor; IDA direct assay; IEA electronic annotation; IEP expression pattern; IGI genetic interaction; IMP mutant phenotype; ISO sequence orthology

Genes annotated directly (43):
- Ntn1 (netrin 1): acts upstream of or within, IGI with Prl (results in development of mammary gland) PMID:18425773
- Hoxa9 (homeobox A9): acts upstream of or within, IGI with Hoxb9 (results in development of mammary gland) PMID:9892669; IGI with Hoxd9 (results in development of mammary gland) PMID:9892669
- Cyp19a1 (cytochrome P450, family 19, subfamily a, polypeptide 1): acts upstream of or within, IMP PMID:9618522
- Brca2 (breast cancer 2, early onset): involved in, ISO
- Pygo2 (pygopus 2): acts upstream of or within, IMP PMID:19487454
- Tbx3 (T-box 3): acts upstream of or within, IMP PMID:12668638; IMP (results in development of mammary gland duct) PMID:16222716; IMP (results in development of embryo) PMID:17473172 | involved in, IEA; ISO
- Stat6 (signal transducer and activator of transcription 6): involved in, IEA
- Notch4 (notch 4): involved in, ISO
- B4galt1 (UDP-Gal:betaGlcNAc beta 1,4- galactosyltransferase, polypeptide 1): acts upstream of or within, IMP (results in development of mammary gland duct) PMID:11900463
- Tgfb1 (transforming growth factor, beta 1): acts upstream of or within, IDA PMID:1821856
- Fbxo30 (F-box protein 30): acts upstream of or within, IMP PMID:27117404
- Lef1 (lymphoid enhancer binding factor 1): acts upstream of or within, IMP (results in development of mammary gland) PMID:16678815
- Lbh (limb-bud and heart): involved in, IMP PMID:25655704
- Sox9 (SRY (sex determining region Y)-box 9): involved in, IEP PMID:12420222
- Fasn (fatty acid synthase): involved in, IMP PMID:24668799
- Wnt3a (WNT family member 3A): acts upstream of or within, IDA (results in development of surface ectoderm) PMID:15342465
- Prl (prolactin): acts upstream of or within, IGI with Ntn1 (results in development of mammary gland) PMID:18425773 | involved in, IBA
- Igf1r (insulin-like growth factor I receptor): acts upstream of or within, IMP (results in development of mammary gland epithelium) PMID:17662267
- Cav1 (caveolin 1, caveolae protein): acts upstream of or within, IMP (results in development of mammary gland epithelium) PMID:12388746; IMP (results in development of mammary gland alveolus) PMID:12388746; IMP PMID:12388746
- Gpat4 (glycerol-3-phosphate acyltransferase 4): acts upstream of or within, IMP (results in development of mammary gland epithelium) PMID:16449762
- Hoxb9 (homeobox B9): acts upstream of or within, IGI with Hoxa9 (results in development of mammary gland) PMID:9892669; IGI with Hoxd9 (results in development of mammary gland) PMID:9892669
- Irs2 (insulin receptor substrate 2): acts upstream of or within, IGI with Irs1 (results in development of mammary gland epithelium) PMID:17662267; IGI with Irs1 (results in development of mammary mesenchyme) PMID:17662267
- Csmd1 (CUB and Sushi multiple domains 1): acts upstream of or within, IMP PMID:33530646
- Itga2 (integrin alpha 2): involved in, IEA
- Igf1 (insulin-like growth factor 1): acts upstream of or within, IMP (results in development of mammary gland duct) PMID:15059953
- Stat5a (signal transducer and activator of transcription 5A): acts upstream of or within, IMP (results in development of mammary gland) PMID:9630227
- Mst1 (macrophage stimulating 1 (hepatocyte growth factor-like)): acts upstream of or within, IMP PMID:25049204
- Erbb4 (erb-b2 receptor tyrosine kinase 4): involved in, IEA
- Nrg3 (neuregulin 3): acts upstream of or within, IDA (results in development of embryo ectoderm) PMID:16140987; IMP (results in development of mammary gland) PMID:16140987
- Creb1 (cAMP responsive element binding protein 1): acts upstream of or within, IMP (results in development of mammary gland alveolus) PMID:16141355
- Ghrhr (growth hormone releasing hormone receptor): acts upstream of or within, IMP (results in development of mammary gland) PMID:15059953
- Gli2 (GLI-Kruppel family member GLI2): acts upstream of or within, IMP (results in development of mammary gland duct) PMID:11783999
- Ptch1 (patched 1): acts upstream of or within, IMP (results in development of mammary gland duct) PMID:10529434; IMP (results in development of mammary gland lobule) PMID:10529434
- Gli3 (GLI-Kruppel family member GLI3): acts upstream of or within, IMP (results in development of mammary gland) PMID:16914490; IMP (results in development of abdominal mammary gland) PMID:16914490; IMP (results in development of thoracic mammary gland) PMID:16914490
- Arhgap35 (Rho GTPase activating protein 35): involved in, IMP PMID:21945077
- Arhgap5 (Rho GTPase activating protein 5): acts upstream of or within, IMP (results in development of mammary gland epithelium) PMID:17662267; IMP (results in development of mammary mesenchyme) PMID:17662267 | involved in, IEA
- Pgr (progesterone receptor): acts upstream of or within, IMP PMID:12897242; IMP (results in development of mammary gland epithelium) PMID:14765981
- Nme1 (NME/NM23 nucleoside diphosphate kinase 1): acts upstream of or within, IMP (results in development of mammary gland) PMID:12848338
- Hoxd9 (homeobox D9): acts upstream of or within, IGI with Hoxa9 (results in development of mammary gland) PMID:9892669; IGI with Hoxb9 (results in development of mammary gland) PMID:9892669
- Gsdma3 (gasdermin A3): involved in, IMP PMID:28168650
- Tgfb3 (transforming growth factor, beta 3): acts upstream of or within, IDA PMID:1821856
- Bcl2l11 (BCL2 like 11): acts upstream of or within, IMP (results in development of mammary gland) PMID:17276340
- Irs1 (insulin receptor substrate 1): acts upstream of or within, IGI with Irs2 (results in development of mammary gland epithelium) PMID:17662267; IGI with Irs2 (results in development of mammary mesenchyme) PMID:17662267

Genes annotated directly: involved in, IBA (21):
Prl7b1 Prl2c1 Prl7c1 Prl7a1 Prl7d1 Prl6a1 Prl7a2 Prl2c2 Prl2b1 Prl3d2 Prl2c5 Prl8a9 Prl8a6 Prl3b1 Prl2a1 Prl8a8 Prl3c1 Prl3d1 Prl5a1 Prl4a1 Prl2c3

Further genes annotated to more specific terms (104):
- Tnfrsf11a (tumor necrosis factor receptor superfamily, member 11a, NFKB activator)
- Ncoa1 (nuclear receptor coactivator 1)
- Msx2 (msh homeobox 2)
- Zfas1 (zinc finger, NFX1-type containing 1, antisense RNA 1)
- Neurl1a (neuralized E3 ubiquitin protein ligase 1A)
- Atp2b2 (ATPase, Ca++ transporting, plasma membrane 2)
- Esr1 (estrogen receptor 1 (alpha))
- Src (src proto-oncogene, non-receptor tyrosine kinase)
- Etv4 (ets variant 4)
- Fgf2 (fibroblast growth factor 2)
- Aprt (adenine phosphoribosyl transferase)
- Nfkb1 (nuclear factor of kappa light polypeptide gene enhancer in B cells 1, p105)
- Igfbp5 (insulin-like growth factor binding protein 5)
- Foxb1 (forkhead box B1)
- Xdh (xanthine dehydrogenase)
- Atp7b (ATPase, copper transporting, beta polypeptide)
- Irf6 (interferon regulatory factor 6)
- Kalrn (kalirin, RhoGEF kinase)
- Csn1s1 (casein alpha s1)
- Eif2ak3 (eukaryotic translation initiation factor 2 alpha kinase 3)
- Zfp157 (zinc finger protein 157)
- Elf5 (E74-like factor 5)
- Slc29a1 (solute carrier family 29 (nucleoside transporters), member 1)
- Tgfa (transforming growth factor alpha)
- Ppara (peroxisome proliferator activated receptor alpha)
- Hoxa5 (homeobox A5)
- Rxfp1 (relaxin/insulin-like family peptide receptor 1)
- Hif1a (hypoxia inducible factor 1, alpha subunit)
- Wnt2 (WNT family member 2)
- Atp2c2 (ATPase, Ca++ transporting, type 2C, member 2)
- Pml (promyelocytic leukemia)
- Tgfbr2 (transforming growth factor, beta receptor II)
- Oxtr (oxytocin receptor)
- Csn2 (casein beta)
- Rplp0 (ribosomal protein lateral stalk subunit P0)
- Zbtb7b (zinc finger and BTB domain containing 7B)
- Sostdc1 (sclerostin domain containing 1)
- Elf3 (E74-like factor 3)
- Lats1 (large tumor suppressor)
- Slit2 (slit guidance ligand 2)
- Msx1 (msh homeobox 1)
- Cdo1 (cysteine dioxygenase 1, cytosolic)
- Agap2 (ArfGAP with GTPase domain, ankyrin repeat and PH domain 2)
- Usf2 (upstream transcription factor 2)
- Uprt (uracil phosphoribosyltransferase)
- Slc6a3 (solute carrier family 6 (neurotransmitter transporter, dopamine), member 3)
- Areg (amphiregulin)
- Scrib (scribbled planar cell polarity)
- Fgfr2 (fibroblast growth factor receptor 2)
- Zfp703 (zinc finger protein 703)
- Vegfa (vascular endothelial growth factor A)
- Btrc (beta-transducin repeat containing protein)
- Bmp4 (bone morphogenetic protein 4)
- Foxf1 (forkhead box F1)
- Cad (carbamoyl-phosphate synthetase 2, aspartate transcarbamylase, and dihydroorotase)
- Cebpb (CCAAT/enhancer binding protein beta)
- Tph1 (tryptophan hydroxylase 1)
- Phb2 (prohibitin 2)
- Ccnd1 (cyclin D1)
- Gja1 (gap junction protein, alpha 1)
- Lrp6 (low density lipoprotein receptor-related protein 6)
- Ccl11 (C-C motif chemokine ligand 11)
- Tnfsf11 (tumor necrosis factor (ligand) superfamily, member 11)
- Lrp5 (low density lipoprotein receptor-related protein 5)
- Pax3 (paired box 3)
- Afap1 (actin filament associated protein 1)
- Epha2 (Eph receptor A2)
- Jak2 (Janus kinase 2)
- Rln1 (relaxin 1)
- Id2 (inhibitor of DNA binding 2)
- Fgf10 (fibroblast growth factor 10)
- Kdm5b (lysine demethylase 5B)
- Csf1 (colony stimulating factor 1 (macrophage))
- Wnt3 (WNT family member 3)
- Pthlh (parathyroid hormone-like peptide)
- Stat5b (signal transducer and activator of transcription 5B)
- Perp (PERP, TP53 apoptosis effector)
- Ccl2 (C-C motif chemokine ligand 2)
- Hk2 (hexokinase 2)
- Prlr (prolactin receptor)
- Nr3c1 (nuclear receptor subfamily 3, group C, member 1)
- Ddr1 (discoidin domain receptor family, member 1)
- Wnt5a (WNT family member 5A)
- Tbx2 (T-box 2)
- Slc22a4 (solute carrier family 22 (organic cation transporter), member 4)
- Smo (smoothened, frizzled class receptor)
- Wnt4 (WNT family member 4)
- Egf (epidermal growth factor)
- Med1 (mediator complex subunit 1)
- Socs2 (suppressor of cytokine signaling 2)
- Vdr (vitamin D (1,25-dihydroxyvitamin D3) receptor)
- Ahr (aryl-hydrocarbon receptor)
- mt-Co2 (cytochrome c oxidase II, mitochondrial)
- Ar (androgen receptor)
- Mapk1 (mitogen-activated protein kinase 1)
- Chuk (conserved helix-loop-helix ubiquitous kinase)
- Slc12a2 (solute carrier family 12, member 2)
- Orai1 (ORAI calcium release-activated calcium modulator 1)
- Csn3 (casein kappa)
- Tfap2c (transcription factor AP-2, gamma)
- Ncoa3 (nuclear receptor coactivator 3)
- Bsx (brain specific homeobox)
- Robo1 (roundabout guidance receptor 1)
- Capn1 (calpain 1)

GO term: mammary gland development
The process whose specific outcome is the progression of the mammary gland over time, from its formation to the mature structure. The mammary gland is a large compound sebaceous gland that in female mammals is modified to secrete milk. Its development starts with the formation of the mammary line and ends as the mature gland cycles between nursing and weaning stages.
Identifier: GO:0030879
Parent terms: is a gland development
Child terms with annotated genes: lactation (44); thelarche (6); mammary gland morphogenesis (59); mammary gland fat development (1); nipple development (3); mammary gland epithelium development (69); mammary gland lobule development (22)
